Organism: Gallus gallus
Source: Gene Ontology annotations
Aspect: molecular function
Evidence codes: IBA biological aspect of ancestor; IEA electronic annotation

Genes annotated directly (3):
- A0A8V0YSP1: enables, IEA
- PLPP2: enables, IEA
- SGPP2: enables, IBA; IEA

GO term: sphingosine-1-phosphate phosphatase activity
Catalysis of the reaction: sphingosine 1-phosphate + H2O = sphingosine + phosphate.
Identifier: GO:0042392
Synonyms: sphingosine-1-phosphate phosphohydrolase activity; SPP phosphatase activity; SPPase activity
Parent terms: is a lipid phosphatase activity
